Organism: Homo sapiens
Source: DSigDB
Evidence: PubChem bioassay activity

Targets (1):
- TDP1 (tyrosyl-DNA phosphodiesterase 1): Potency 21.136 uM

Compound: HYALURONIC ACID
